Organism: Escherichia coli K-12
Source: Gene Ontology annotations
Aspect: molecular function
Evidence codes: EXP inferred from experiment; IBA biological aspect of ancestor; IEA electronic annotation; ISS sequence or structural similarity

Genes annotated directly (5):
- nrdG (anaerobic ribonucleoside-triphosphate reductase activating protein): enables, EXP PMID:9305874; IBA; IEA
- pflA: enables, IEA
- pflC: enables, IBA; IEA
- ybiY: enables, IBA; IEA
- yjjW: enables, ISS; IBA; IEA

GO term: glycyl-radical enzyme activating activity
Catalyzes the activation of an enzyme by generating an organic free radical on a glycine residue via a homolytic cleavage of S-adenosyl-L-methionine (SAM).
Identifier: GO:0043364
Parent terms: is a oxidoreductase activity
Child terms with annotated genes: [formate-C-acetyltransferase]-activating enzyme activity (4)
